Organism: Mus musculus
Source: PanglaoDB
Organ: Connective tissue
Germ layer: Mesoderm

Canonical markers (8):
- Fgf10 (fibroblast growth factor 10)
- Scara5 (scavenger receptor class A, member 5)
- Hoxc8 (homeobox C8)
- Nrg4 (neuregulin 4)
- Tcf7l1 (transcription factor 7 like 1 (T cell specific, HMG box))
- Hoxc9 (homeobox C9)
- Wt1 (WT1 transcription factor)
- Ebf2 (early B cell factor 2)

Other markers (14):
- Egfr (epidermal growth factor receptor)
- Twist2 (twist basic helix-loop-helix transcription factor 2)
- Hoxc4 (homeobox C4)
- Smo (smoothened, frizzled class receptor)
- Pparg (peroxisome proliferator activated receptor gamma)
- Stab1 (stabilin 1)
- Ccn5 (cellular communication network factor 5)
- Gli1 (GLI-Kruppel family member GLI1)
- Gata3 (GATA binding protein 3)
- Sult1e1 (sulfotransferase family 1E, member 1)
- Hoxc6 (homeobox C6)
- Mmp3 (matrix metallopeptidase 3)
- Gsc (goosecoid homeobox)
- Cebpa (CCAAT/enhancer binding protein alpha)

Cell type: Adipocyte progenitor cells
